# microtubule nucleation (GO:0007020)

Organism: Saccharomyces cerevisiae
Source: YeastEnrichr library GO Biological Process 2018
Set type: genes annotated to a Gene Ontology biological process

Genes (18):
BIM1 CDC31 CNM67 IRC15 NDC80 NUF2 SPC105 SPC110 SPC24 SPC25 SPC29 SPC42 SPC72 SPC97 SPC98 STU1 STU2 TUB4
